Organism: Mus musculus (genes given as human orthologs)
Source: Harmonizome dataset MPO Gene-Phenotype Associations
Set type: phenotype
Association: gene-phenotype associations from phenotyping studies of knockout mice
Measurement: association by various assays depending on phenotype

Genes (7):
SLC27A4, TTC7A, CYP26B1, PPARA, KRT10, FLG, LBR

Gene list: abnormal keratohyalin granule morphology
any structural anomaly of the irregularly shaped basophilic granules in the cells of the stratum granulosum of the epidermis that may play a role in keratinization and barrier function (Mammalian Phenotype Ontology, MP_0009602)
Link: http://www.informatics.jax.org/searches/Phat.cgi?id=MP:0009602
